Relations of Homo sapiens CD8B in curated interaction databases, through Pathway Commons

CD8B interacts with ANKRD13D (BioGRID) [PMID 33961781]; ATP1A3 (BioGRID) [PMID 33961781]; ATP6V0A2 (BioGRID) [PMID 33961781]; CD247 (BIND) [PMID 15980863]; CD3D (HPRD) [PMID 12215456]; CD8A (BioGRID/HPRD) [PMID 9550407, 10809759]; DFFB (BIND) [PMID 15980863]; ELAVL1 (BioGRID) [PMID 19322201]; ERGIC2 (BioGRID) [PMID 33961781]; FGFR1 (BioGRID) [PMID 33961781]; GALNT12 (BioGRID) [PMID 33961781]; HLA-DQA1 (BioGRID) [PMID 33961781]; KLRG2 (BioGRID) [PMID 33961781]; LCK (BIND) [PMID 15980863]; PRSS2 (BioGRID) [PMID 33961781]; SBDS (BioGRID) [PMID 33961781]; SORT1 (BioGRID) [PMID 33961781]; SRC (BioGRID) [PMID 33961781]; ST3GAL4 (HPRD) [PMID 12459555]; TMED8 (BioGRID) [PMID 33961781]; TMEM11 (BioGRID) [PMID 33961781]; TMEM214 (BioGRID) [PMID 33961781]; UBC (BioGRID) [PMID 23533620].
CD8B is in a complex with CD8A (IntAct) [PMID 14681455, 17145893, 22081144].